Organism: Arabidopsis thaliana
Source: Gene Ontology annotations
Aspect: molecular function
Evidence codes: IDA direct assay; IEA electronic annotation

Genes annotated directly (3):
- NUDT12 (nudix hydrolase homolog 12): enables, IDA PMID:41165244; IEA
- NUDX13 (nudix hydrolase homolog 13): enables, IDA PMID:41165244; IEA
- NUDT16 (nudix hydrolase homolog 16): enables, IDA PMID:41165244

Genes annotated directly: enables, IEA (5):
- PFA-DSP4 (Phosphotyrosine protein phosphatases superfamily protein)
- PFA-DSP2 (Phosphotyrosine protein phosphatases superfamily protein)
- PFA-DSP3 (Tyrosine phosphatase family protein)
- PFA-DSP1 (Phosphotyrosine protein phosphatases superfamily protein)
- PFA-DSP5 (Phosphotyrosine protein phosphatases superfamily protein)

Further genes annotated to more specific terms (4):
- NUDT17 (nudix hydrolase homolog 17)
- NUDT18 (nudix hydrolase homolog 18)
- NUDT21 (nudix hydrolase homolog 21)
- NUDT4 (nudix hydrolase homolog 4)

GO term: diphosphoinositol-polyphosphate diphosphatase activity
Catalysis of the reaction: diphospho-1D-myo-inositol polyphosphate + H2O = 1D-myo-inositol polyphosphate + phosphate.
Identifier: GO:0008486
Synonyms: diphospho-myo-inositol-polyphosphate diphosphohydrolase activity; diphosphoinositol polyphosphate phosphohydrolase activity; diphosphoinositol-polyphosphate phosphohydrolase activity
Parent terms: is a pyrophosphatase activity
Child terms with annotated genes: inositol diphosphate tetrakisphosphate diphosphatase activity (1); inositol bisdiphosphate tetrakisphosphate diphosphatase activity (5); inositol diphosphate pentakisphosphate diphosphatase activity (12)
